Organism: Candidozyma auris
Source: Gene Ontology annotations
Aspect: molecular function
Evidence codes: IEA electronic annotation

Genes annotated directly (2):
- B9J08_004630: enables, IEA
- B9J08_004529: enables, IEA

Further genes annotated to more specific terms (2):
B9J08_000693, B9J08_000889

GO term: nucleocytoplasmic carrier activity
Binding to and carrying a cargo between the nucleus and the cytoplasm by moving along with the cargo. The cargo can be either a RNA or a protein.
Identifier: GO:0140142
Synonyms: nucleocytoplasmic importin/exportin activity
Parent terms: is a molecular carrier activity
Child terms with annotated genes: nuclear export signal receptor activity (1); nuclear import signal receptor activity (1)
